Organism: Candida tropicalis MYA-3404
Source: Gene Ontology annotations
Aspect: biological process
Evidence codes: IEA electronic annotation

Genes annotated directly: acts upstream of or within, IEA (15):
- ACE2 (DNA-binding transcription factor)
- MDS3 (Mds3p)
- CYR1 (adenylate cyclase)
- RAS1 (Ras family GTPase)
- RIM101 (alkaline-responsive transcriptional regulator)
- RAD53 (serine/threonine/tyrosine protein kinase)
- NGS1 (Ngs1p)
- GPR1 (Gpr1p)
- HMS1 (Hms1p)
- FLO8 (Flo8p)
- SIT4 (type 2A-related serine/threonine-protein phosphatase)
- NDT80 (transcription factor)
- CPH2 (Cph2p)
- GCN2 (serine/threonine-protein kinase)
- STP2 (Stp2p)

GO term: positive regulation of filamentous growth of a population of unicellular organisms in response to chemical stimulus
Any process that activates or increases the frequency, rate or extent of filamentous growth of a population of unicellular organisms in response to chemical stimulus.
Identifier: GO:1900439
Synonyms: up regulation of filamentous growth of a population of unicellular organisms in response to chemical stimulus; up-regulation of filamentous growth of a population of unicellular organisms in response to chemical stimulus; upregulation of filamentous growth of a population of unicellular organisms in response to chemical stimulus
Parent terms: is a positive regulation of response to stimulus; is a positive regulation of filamentous growth of a population of unicellular organisms; is a regulation of filamentous growth of a population of unicellular organisms in response to chemical stimulus
Regulates: positively regulates filamentous growth of a population of unicellular organisms in response to chemical stimulus
